3-hydroxy-arachidoyl-CoA dehydratase activity
Homo sapiens, miEAA, miRPathDB GO Molecular function mature

microRNAs (1):
- hsa-miR-607
